Kinase: DDR2 (discoidin domain receptor tyrosine kinase 2)
Species: Homo sapiens
Database: KEA3, ARCHS4.coexp library
Content: genes co-expressed with the kinase across public RNA-seq samples

Co-expressed genes (299):
ABCA8, ABI3BP, ABL1, ABLIM3, ACACB, ACKR4, ACO1, ADAM33, ADAM9, ADAMTS1, ADAMTS12, ADAMTS15, ADAMTS2, ADAMTS5, ADAMTSL1, ADCY6, ADGRA2, ADH1B, ADIPOQ, AEBP1, AFAP1, AHNAK, ALDH1L2, AMOTL2, ANGPTL2,
ANO6, ANTXR1, ANTXR2, ANXA6, AOC3, AQP7, ARHGEF17, ASPH, ATL3, ATP2B4, ATP8B2, BDKRB2, BGN, BMP1, BNC2, BPNT2, BTNL9, C1QTNF1, C1R, C1S, C2CD2, CALD1, CALU, CAV1, CAVIN1,
CCDC80, CD151, CD248, CD36, CD81, CDH11, CEMIP, CHRDL1, CIDEC, CKAP4, CLEC3B, CLIC4, CLMP, CNOT12, COL12A1, COL14A1, COL15A1, COL16A1, COL1A1, COL1A2, COL3A1, COL4A2, COL5A1, COL5A2, COL6A1,
COL6A2, COL6A3, COPZ2, CREB3L1, CRIM1, CRTAP, CTHRC1, CTIF, CTSK, CYBRD1, CYTH3, DAB2, DCN, DGAT2, DKK3, DLC1, DOCK1, DPT, DSEL, ECM2, EFEMP2, EGFL6, EHD2, EMILIN1, EMP1,
EPAS1, EPS8, EVC, EXT1, FAM114A1, FBLN2, FBLN5, FBN1, FERMT2, FGF2, FGF7, FHL1, FKBP10, FKBP9, FMOD, FN1, FNDC3B, FRMD6, FSTL1, FZD4, GALNT5, GAS1, GAS6, GASK1B, GBE1,
GLT8D2, GNG12, GPAM, GPD1, GPIHBP1, GPR176, GPX8, GREM1, GSN, GYG2, HDLBP, HEG1, HSPB6, IGFBP4, IGFBP5, IGFBP7, IL1R1, IL6ST, ISLR, ITGA1, ITGA11, ITGA7, ITGAV, ITGB1, ITGB5,
ITGBL1, ITIH5, ITPRIPL2, JCAD, KANK2, KCNIP2, KDELR3, KIF13A, KIRREL1, LAMA2, LAMA4, LAMB1, LAMB2, LAMC1, LEP, LGALS1, LIMA1, LIPE, LOX, LOXL1, LOXL2, LPAR1, LPL, LRP1, LTBP1,
LTBP2, MAP4, MARVELD1, MCAM, MEDAG, MFAP4, MFAP5, MMP14, MMP2, MRAS, MRC2, MRGPRF, MSRB3, MXRA5, MXRA7, MXRA8, MYL9, MYLK, MYO1C, MYOF, NBL1, NDST1, NEK7, NFATC4, NFE2L1,
NFIX, NID1, NID2, NOTCH2, NRP1, NT5E, NTN4, OSMR, P3H3, PALM2AKAP2, PALMD, PAMR1, PARVA, PCDH18, PCOLCE, PCOLCE2, PCYOX1, PDGFRB, PHLDB1, PKD2, PLAC9, PLIN1, PLIN4, PLOD1, PODN,
POSTN, PRRX1, PTGIS, PTPN14, PTPRM, PXDC1, PXDN, RAB23, RAI14, RASSF8, RCN3, RECK, RETSAT, RHOQ, RPS6KA2, SASH1, SCARF2, SEMA3C, SEMA3G, SEPTIN10, SEPTIN11, SERPINH1, SETD7, SGCD, SH3D19,
SH3PXD2A, SIK2, SLC12A4, SLIT3, SNAI2, SNED1, SNTB2, SNX33, SORBS1, SPARC, SPTBN1, SRPX, SRPX2, SSC5D, SULF1, SVEP1, SYDE1, TAGLN, TEAD1, TGFBR2, THBS1, THBS2, THY1, TIMP2, TIMP3,
TLN1, TMEM119, TMEM47, TMTC1, TNS1, TNS2, TNS3, TNXB, TPM2, TPM4, TRAM2, TRARG1, TRIO, TWIST1, TWIST2, TWSG1, USP53, VASN, VEGFC, VIM, WNT5A, WNT5B, ZCCHC24, ZNF469
